Organism: Drosophila melanogaster
Source: FlyEnrichr library GO Molecular Function 2018
Set type: genes annotated to a Gene Ontology molecular function

Genes (23):
- Ire1 (Inositol-requiring enzyme-1)
- Cpsf73 (Cleavage and polyadenylation specificity factor 73)
- Smg5 (Smg5 nonsense mediated mRNA decay factor)
- Pop5 (POP5 ribonuclease P/MRP subunit)
- RNASEK (Ribonuclease kappa)
- CG2145 (uncharacterized protein)
- Pop1 (POP1 ribonuclease P/MRP subunit)
- EndoU (Endoribonuclease U-specific)
- Sid (Stress induced DNase)
- CG12375 (uncharacterized protein)
- Pop4 (POP4 ribonuclease P/MRP subunit)
- trsn (translin)
- Clp (Clipper)
- EndoG (Endonuclease G)
- RNaseX25 (Ribonuclease X25)
- CG11269 (uncharacterized protein)
- Dis3 (Dis3)
- CG2972 (uncharacterized protein)
- Rtc1 (Rtc1)
- Smg6 (Smg6)
- AGO2 (Argonaute 2)
- Trax (Translin associated factor X)
- Rpp20 (Ribonuclease P protein subunit p20)

Gene list: ribonuclease activity (GO:0004540)
